# voltage-gated potassium channel activity (GO:0005249)

Organism: Caenorhabditis elegans
Source: WormEnrichr library GO Molecular Function AutoRIF
Set type: genes linked to the term through PubMed papers that mention both

Genes (15):
egl-19, cav-1, egl-2, lit-1, unc-103, unc-43, kqt-3, exp-2, egl-36, mom-4, unc-36, mps-4, kvs-1, egl-8, slo-2
